microRNA set: NONHSAG041542
Species: Homo sapiens
Database: miEAA, NPInter precursor

microRNAs (2):
hsa-mir-181c, hsa-mir-181d
